Set: 786
Species: Homo sapiens
Database: Harmonizome dataset BioGPS Cell Line Gene Expression Profiles
Set type: cell line
Association: gene-cell line associations by differential expression of gene across cell lines
Measurement: gene expression by microarray

High expression (548):
SLAMF8 GRB14 TLR2 MARCHF3 LOC100506571 TSPAN2 GAL3ST1 TNFSF10 PDE10A MTSS1 FBXL4 RAD54B SLC17A1 TERF1 APOL1 TAS2R13 CRYZ AMPD2 OR3A2 STIMATE MAP3K9 AGPAT4 TNFRSF9 RRAD HOXA2
CDH6 CHRDL1 ENPEP JCAD ZFHX4 HOMER2 JPT2 SNX29 CORIN ELOVL6 STAC S100G EMCN KIF4A TMEM14B SYNPO PPP2R3A SRD5A1 OGFRL1 EREG PGAM1 WDFY3 MALT1 CTSZ CDCP1
SRGAP2 PTGER2 SLCO2A1 SLN MAF GCNT1 KCNIP1 ZNF516 VCAM1 SGCA TRIM9 KCNS3 FZD6 GALR2 IER3IP1 CYP46A1 TECTA TAS2R7 COL7A1 PKIA CATSPERB LEFTY1 ARPC2 PPY2P IFNA21
ZNF395 ERCC6L LOC100130741 GNAI3 CCT5 HAUS6 NEUROD1 BPNT2 ZHX2 UGT8 OR5I1 CCT8L2 JAK1 DYNLT1 NPPC FSCN3 PANX1 JADE1 IL15 TREH CYP2F1 PDZK1 ADAMTSL3 LIPG SEMA5A
MMP9 ATP10A KCNJ16 SLC7A7 RBKS PTPRD PTGDS CELSR1 IL22 MTFR1 SLC2A1 STARD8 ELF4 SKAP2 UBA6 PRKDC ZNF141 TRPC2 ABCG4 EHHADH CD2AP GADD45B MSN RPS20 CTNNAL1
SLC2A6 LRP12 GAN GGH IL25 OPRD1 RMDN1 RAVER2 RBMXL2 KCNG2 NCR3 CLOCK RALA SNX16 TNFAIP8 FXYD7 LHX5 FCGR1A B4GALT7 DEFB126 LMAN2L LHX1 C3orf52 EPHB1 PORCN
MMP13 MLLT3 PCSK5 DOP1B LGALS13 INHBB FBXO40 SLC30A4 OR2J3 DLX5 AK4 SEC23A TPST2 IL32 LFNG LOC220077 FGF8 BICC1 CAP1 LRRC61 CLEC5A TRBC2 COBLL1 STATH LOC646934
HRH4 SRR PLA2G12A FFAR2 METAP1 IFNA5 F9 BMP3 TPO PLGRKT ORC3 DKK4 VOPP1 MMP12 THOC7 PRDM8 NFE2L3 RGS20 SHANK2 ATXN3L IBTK MORN1 PFKP TNFRSF11A STAU2
SSTR1 MS4A6A INSL5 PCDHB1 WWP1 HOXA4 RPS2P45 ARHGEF5 FSCN2 PTPRE MLLT1 RHEB DEPP1 CRISPLD2 SLC1A1 FHOD3 CDK5R2 GALNT14 RELN CREB5 ADAMTS3 SLC4A4 SP4 CNDP2 GCA
S1PR2 NUDT7 HJURP RAP1GDS1 LRP5L FOXE3 DUSP21 RPA4 LGMN CROCCP3 KCNAB3 RAI14 TSPAN13 IMPA1 RFPL3S H4C13 PTPN13 MAP3K4 DROSHA HSPA4L MANEA IL17B SOX1 CXCL5 UBE2V2
MTAP HNF1B APBB2 EPB41L2 ELOC GPR171 ASCL2 INS SUN2 ADGRV1 ZC2HC1A ZMYM3 AHSP MRPS28 WSCD1 TNFAIP2 RAB2A KLHL7 PDLIM1 POU3F4 IDI2-AS1 EFNA2 TNMD CCL24 CSRP3
PEX26 TUBA4A TNNC2 ATP6V0E1 UEVLD MOXD1 TRDMT1 FABP6 SLC25A40 KLHL36 B3GNT4 FXYD2 TENM4 TRAF1 OTUB2 TPK1 CREB1 SLC35C1 AHNAK NBN ENDOU GYS2 PTPN14 GPR17 PTK2
MAST1 OR12D2 RC3H2 HIPK2 GRK1 MICAL3 HSPA12A IFT25 KLK15 IFNG KRCC1 WDHD1 CPA1 CA2 OR2J2 IKZF2 IMPDH1 WRNIP1 TNFSF9 PTGFR GH2 COLQ LILRB5 RARS2 TAF15
USP12 TUBB1 DIO1 CPPED1 SERPINA1 HTN1 ECT2 PPY CASK PPFIA2 BLVRA ARMC1 ZNF10 CRYBB3 EPS8L2 MMP26 ATP12A TPM1 FGF20 HOXA10 GPR88 IL1R2 SCN8A ARFGEF1 DIRAS2
EDDM3B VDAC1 TLR7 MTRR VANGL1 HAS1 B4GALT2 CASP7 LILRA3 F11 MRPL15 CNGA1 IFNA16 C1orf174 AKAP3 DENND3 EPHX3 RNF185 VENTXP1 HAND2-AS1 GUCY2F SEMG1 ABI3BP PTGDR2 CNGA3
PDZK1IP1 LRP4 HAVCR1 ALAS2 RNF4 HK3 ZBTB7C SLC10A2 HAO1 CSF1 PCDHA3 TSC22D2 SYNGR4 ST8SIA4 LRRC3 DPEP2 GRIA2 CNTN5 ITGB3 LOC100129648 PDE1A G0S2 FRYL DPYS MRPL13
DSC1 DIXDC1 DGCR6L CIB1 YTHDF3 PYY TACR3 LPO SLC2A2 HYDIN CHRNB4 LRAT ASTN1 CSF3R DKKL1 CDKL5 FMO3 TOR1B SLC28A2 ZNF41 DNAJC8 SEC24D ANKMY2 PDE6H H3C1
CHST15 GNAT2 CYP2A7P1 MYH7B VSTM4 TULP2 MXD1 MAGEB1 PDZD8 RIPK4 NMBR KRT16 OMP KIF18A CPA3 RFX3 ABCB7 PSMA2 ABCA1 NEFL GRIP1 GTF2E1 KCNK10 PPBPP2 NUBPL
KRT1 APPL1 SNX3 BHLHE41 IGLV3-19 IKZF4 GIP PPIC GABRA3 BMP10 PDC CARD10 PINK1 CSN3 OR2W1 PLK4 TRBV10-2 RPL37 ACAT2 PSMA3 TULP1 NECTIN1 RFPL1S MAGEL2 ATXN7L1
NEUROG1 LAMA3 CAMTA1 ADORA1 KCNK3 PAX8 ZNF365 TXK TNFSF8 CCDC198 CD24 NOX3 PSPN BIRC3 CLEC4E KCNV2 DYNLL1 GPR37L1 IFNA10 CLCN1 LMAN1 PEX5L BET1 PLCE1 WNT4
DPYSL3 APOBEC3B MYO1E CKS2 ATF7 CFP CACNA1D SLC39A8 RBP3 PITX2 UCHL5 MTNR1B ASIP PGM5 CYP19A1 GJA4 PTDSS1 TAF7L IQCH SQLE ZPBP SLITRK3 PPP1R17 POU5F1P4 MIR600HG
SLC25A30 IAPP AURKC GFAP COPS5 ORM1 SCTR PFKFB3 KRTAP2-4 COX11 TREX2 CDKL2 POU5F1P3 LYZL6 SMARCA2 SEC24B TRIM48 CXCL8 TNIP1 LBX1 OIP5 RYR3 CDR2

Low expression (425):
ZNF862, HIF1A, RARG, PLA2G6, XDH, EPN2, ADAP1, MMP19, TRIM32, CEACAM3, NAGPA, ANAPC13, ARHGEF11, BAG1, ZNF574, RIOK2, ZNF783, IL1A, PRPF6, AP3M2, FOXRED2, ATXN7L3B, RPL41, PDK2, INTS3,
RPS28, NME4, EXTL3, COPG1, TSPYL2, TUB, VAMP2, H2BC9, ERC1, SMUG1, PIDD1, DPF1, CTDSP2, CABYR, TRIM13, PCBP4, SAV1, MAPK3, SLIT3, ATAT1, SULT1A2, IFT122, ATP6V1G1, ST3GAL4, IL16,
TFCP2, PHGDH, MYNN, DELE1, KCNS1, CALR, HNRNPA1, TCF7L1, KHK, PCOLCE, SLC30A5, CASKIN2, KDM5C, ASPSCR1, C22orf46P, GABBR1, NDUFS2, TBCA, CIDEC, PIP, RAB4B, CD320, APOM, SLC25A3, GTF2F1,
GABPB1-IT1, LAGE3, USF2, OPHN1, NMB, DCAF8, DHX35, TRMT2B, SLC50A1, ZNF576, EZH1, SCPEP1, PAQR6, TRIM23, TRABD, LZTS3, RNF123, ACOT8, R3HDM2, CHERP, UBE2Q1, CTAGE9, CD2BP2, H2BC6, CLUHP3,
DRC4, ARPC4, CCDC28B, CLTB, H1-4, INTS15, TRGV5, SSNA1, ATP6V0A1, PPWD1, EFNA3, R3HCC1, RHBDF1, NUTF2, USPL1, WDR45, NDUFA7, ZIM2, TCTA, OSBPL1A, PRKCSH, BSDC1, ZBTB48, SGSH, TOP1,
ATP10B, MXD4, SCD5, ERCC8, IGFLR1, CYP1A2, CD9, NDRG2, SPRING1, DHRS12, TRMT2A, WDTC1, CROCC, RPN2, PCGF1, ARB2A, CABIN1, APOC1, MAN2C1, RPS23, CDC42BPA, INTS5, CIAO1, ZNF419, KANSL3,
OCA2, CPT1A, PKD1, CALCOCO1, CDC37, ZNF428, ELF1, TAC3, AKAP8L, CARS2, HMGA1, TRIM27, KLF5, EIF4G1, CIITA, ANAPC2, PPIG, ANKRD11, PPIB, SIRT2, FAM3A, COX7C, PCSK7, MARK2, ARID5A,
EXOC7, SLC8B1, C3orf18, NUCB1, EHMT2, ATP6V0C, ABHD17A, ECH1, UFSP2, RAX, PRDM4, AP4M1, ZNF211, TRIM26, PLAGL2, ALK, PCYT1A, MFGE8, SUPT6H, UGGT2, ZNF473, MAPKAPK5, ARHGAP33, CHST10, COX6A1,
TNNI3, DAZAP2, CCNH, RAE1, NABP2, ITM2C, TRAPPC13, PLD3, GPR137, ZC3H13, BRMS1, SMARCD1, HMGXB3, BRAP, PFDN5, SURF2, PRKAB1, PCID2, ZC3H12A, TMEM184C, BCL7A, ARMC6, H2BC12L, TMED1, ZNF358,
BLOC1S1, HDAC11, SMIM7, CBR4, DPM2, RABIF, SLC22A14, NECAB2, LONRF3, ZBTB40, GARRE1, PCIF1, KLF13, COPE, UBN1, MZF1, EPHB4, DDRGK1, NDST2, PXMP4, STS, HP1BP3, H2BC5, PTP4A3, NAB2,
CHD1, ARHGDIA, NTRK3, GAB2, UBE2M, IDH3G, FAM131A, ISCU, VWA1, PRAF2, NFKB2, GIGYF2, VPS35L, AP3B1, SYF2, OR1F1, ATP13A1, RNF25, PILRB, PC, HSPBP1, MLX, DIMT1, SCAND1, LARS1,
FAM193B, PTCD1, SDF4, XPO7, MYL11, GOLGA7, TSC2, NUDT4, THTPA, TPT1, RBM39, BRF2, YIPF3, ZNF408, VAC14, SSR4, UFM1, NVL, NAPA, SOX13, LOC399491, ANKRD10, CEP250, ZBTB17, DENND1C,
TEX2, GPRC5D, RECK, LCP1, LIPE, TBK1, QTRT1, COL4A5, GLUL, LSM14A, LSM1, PIH1D1, NT5C, C2orf68, RSL1D1, FRAT1, SMARCC2, MTG1, NSA2, LAMA5, AAR2, SRSF5, FHL3, STK16, PTMS,
PSKH1, DCTN6, CEBPA, FUS, RXRB, MAP2K5, IFIT2, RBM23, APLP1, OS9, ARHGEF2, KLHL27, NUP58, ATG13, AQP3, CRYL1, OGFR, TGDS, ADCY6, HBE1, ZDHHC24, RNF114, CHKA, DCXR, SMG7,
ZBTB43, TPP2, ARAP3, PLPPR2, PPP2R2A, TMEM259, TAF9, ATG4A, MLST8, XPNPEP2, SPG21, SPRY1, BTF3, TERF2IP, PPIE, BBC3, ARAF, GALNT11, DEDD, NFIC, FAM53B, USP21, H2BC12, C2CD2L, ZRSR2,
GPI, DNASE2, FARSA, RPS19, MSH3, SLC3A2, TSC22D1, CLDN15, GSTP1, ENTPD4, LOC155060, UTP14C, RNF19B, HNRNPUL2, ANKRA2, RHBDD3, NOS1AP, ABHD17B, ZMAT3, MBD4, CXXC1, BAK1, FNTA, FKBP8, ENSA,
TBX2, RAD17, LAMC3, LAMP1, KIR2DS1, ECHS1, ZNF384, TAF10, MAN2A2, ATXN2L, CIDEB, TOE1, CDK9, CHRNE, POLB, CSNK1G2, SEPHS2, ETHE1, TUBGCP2, FAM20B, EGLN2, TYW1, TARS2, NR4A1, RESF1
